# Abnormality Of The Cranial Nerves

Organism: Homo sapiens
Source: Harmonizome dataset DisGeNET Gene-Disease Associations
Set type: disease
Association: gene-disease associations curated from genetic association studies
Measurement: genetic association by data aggregation from genome-wide association and other genetic association studies

Genes (17):
- MEOX1 (mesenchyme homeobox 1)
- GNAQ (G protein subunit alpha q)
- SBF1 (SET binding factor 1)
- GDF6 (growth differentiation factor 6)
- NOD2 (nucleotide binding oligomerization domain containing 2)
- SLC29A3 (solute carrier family 29 member 3)
- HTR6 (5-hydroxytryptamine receptor 6)
- OSMR (oncostatin M receptor)
- COX8A (cytochrome c oxidase subunit 8A)
- FGD4 (FYVE, RhoGEF and PH domain containing 4)
- EGR2 (early growth response 2)
- OTX2 (orthodenticle homeobox 2)
- PRRX1 (paired related homeobox 1)
- GDF3 (growth differentiation factor 3)
- HTR2A (5-hydroxytryptamine receptor 2A)
- FGF3 (fibroblast growth factor 3)
- SH3TC2 (SH3 domain and tetratricopeptide repeats 2)

Link: https://www.disgenet.org/browser/0/1/0/C1854510
